# Nuclear Type Mitochondrial Complex I Deficiency 39

Organism: Homo sapiens
Source: Rat Genome Database disease ontology annotations
Evidence codes: IAGP association of genotype and phenotype

An autosomal recessive nuclear disorder of mitochondrial respiratory chain complex I characterized by intrauterine growth retardation and anemia and postpartum hypertrophic cardiomyopathy, lactic acidosis, encephalopathy, and a severe complex I defect with a fatal outcome. Caused by homozygous mutation in NDUFB7 gene on chromosome 19p13.

Genes annotated directly (1):
- NDUFB7 (NADH:ubiquinone oxidoreductase subunit B7): IAGP from ClinVar; IAGP from OMIM

Identifier: DOID:9007680
Synonyms: MC1DN39
Parent terms: is a nuclear type mitochondrial complex I deficiency
